# deUFMylase activity

Organism: Xenopus tropicalis
Source: Gene Ontology annotations
Aspect: molecular function
Evidence codes: IBA biological aspect of ancestor; IEA electronic annotation

A thiol-dependent isopeptidase activity that cleaves UFM1 from a target protein to which it is conjugated.

Genes annotated directly (1):
- ufsp2 (UFM1-specific peptidase 2): enables, IEA; IBA

Identifier: GO:0071567
Synonyms: UFM1 hydrolase activity
Parent terms: is a cysteine-type peptidase activity; is a ubiquitin-like protein peptidase activity
